# Tremors (MP:0000745)

Organism: Mus musculus
Source: Enrichr library KOMP2 Mouse Phenotypes 2022
Set type: genes associated with a phenotype
Resource: https://www.mousephenotype.org/

Genes (108):
Rab39b Zfpl1 Gigyf2 Nsd3 Elmod1 Hoxc12 Tmem127 Smdt1 Hecw1 Tbc1d2b Foxj3 Gal3st1 Synj1 Pyroxd1 Cib2 Kcnj10 Ctsa Entpd1 Iqce Scn4b Mier1 Dhdds Bbs5 Nptn Knop1
Nos1ap Clk1 Clpp Nrxn2 Shank1 Spred1 Crlf3 Usp31 Dnal4 Dlg4 Tpo Cacna2d2 F2 Ccnb1 Srrm4 Tmem240 Thrb Psd3 Mysm1 Arhgef33 Xylb Ngfr Neto2 Sgms1 Smc5
Rhbdf2 Dnase2b Herc3 Gpr146 Tafa2 Adamts16 Setmar Primpol Yju2 Klk5 Vgf Col9a2 Camk1 Acp6 Itga11 Tmem255b Rel Eaf1 Itga2 Hexb Ky Rtraf Ap3b2 Ndrg1 Cttn
Ccdc125 Myo6 Npr2 Spmap2l Sgf29 Lepr Mpz Clstn3 Nrxn1 Slc30a4 Kcne1 Kcnj16 Lrr1 Rhbdl3 Hcn1 Sema3f Pax4 Ublcp1 Ackr3 Stk3 Kcnma1 Ect2 Agl Klhdc2 Hint1
Itch Cyp19a1 Vps4a Knstrn Epg5 Patl1 Cyb561 Brd7
